D-lactate dehydrogenase (cytochrome) activity
Caenorhabditis elegans, Gene Ontology annotations

Catalysis of the reaction: (R)-lactate + 2 [Fe(III)cytochrome c] = 2 [Fe(II)cytochrome c] + 2 H+ + pyruvate.

Identifier: GO:0004458
Synonyms: (R)-lactate:ferricytochrome-c 2-oxidoreductase activity
Parent terms: is a oxidoreductase activity, acting on the CH-OH group of donors, cytochrome as acceptor; is a D-lactate dehydrogenase activity
Aspect: molecular function
Evidence codes: IBA biological aspect of ancestor

Genes annotated directly (1):
- F32D8.12 (D-lactate dehydrogenase (cytochrome)): enables, IBA
